Organism: Pseudomonas aeruginosa PAO1
Source: iModulonDB, dataset precise364
Method: independent component analysis of an RNA expression compendium
Expression variance explained: 0.42%

Member genes:
- PA0718: hypothetical protein [Function unknown]
- PA0719: hypothetical protein
- PA0720: helix destabilizing protein of bacteriophage Pf1
- PA0721: hypothetical protein
- PA0722: hypothetical protein
- coaB (PA0723): phage coat protein B
- PA0724: phage coat protein A
- PA0725: hypothetical protein [Function unknown]
- PA0726: hypothetical protein [Function unknown]
- PA0727: hypothetical protein
- PA0728: bacteriophage integrase [Replication, recombination and repair]

iModulon: XisF4 iModulon
Regulator: XisF4
Function: Excision of Pf4 prophage
Category: Prophages
Overlap with the known regulon: precision 100%, recall 100%
